Organism: Homo sapiens
Source: ChEA3 tissue library, muscle
Content: genes co-expressed with the factor in samples of this tissue

Co-expressed genes (300):
ATP6V0A4, RHCG, KLK15, DEFB1, RP11-690G19.4, KLK1, FXYD2, WFDC2, ERP27, STAP1, SLC26A7, HSD11B2, ATP6V0D2, ATP6V1B1, NCF1C, TRGC1, HEPACAM2, IGHV3-65, GCGR, FCGR3B, KNG1, ATP6V1G3, MT1JP, CLCNKB, SMIM24,
AC151960.1, KRTAP20-3, SCNN1A, CDH16, MUC20, OXGR1, RTP5, TMEM213, TRGC2, INPP5J, CXCR1, PGGHG, NCF1, CMTM2, SLC16A11, DUSP2, AVPR1A, CXCR2, AZGP1, GSTA3, INSYN1, OR4K17, KLF2, MT1G, NR4A2,
NCF1B, MNDA, FOSB, RHBG, MAL, CTD-3020H12.3, MPZ, RP3-406C18.2, OTUD1, ZFP36, MT1M, RGL3, STAC2, AZGP1P1, NR4A1, CLNK, NFKBID, PVALB, EGR1, DMRT2, LARP7P1, RP11-140I16.2, AC005077.14, RP11-294L11.1, CLCNKA,
JUND, PRSS3P3, CTB-14A14.1, RPL31P57, FOS, MUC20P1, LAMB4, CPLX1, KIT, SYT17, JAML, SOCS3, S100A9, RP11-451O18.1, S100B, VSIG2, HEPN1, ODAD3, ATF3, CLDN8, SYT13, TFCP2L1, CORO1A, MAPRE1P3, GDNF,
BTG2, JUNB, NCF4, APOBR, RERGL, SELL, KRTAP5-8, S100A8, CD300LF, SLC7A10, C11orf96, DUSP15, CSRNP1, IRF1, FGD3, SPI1, CCL21, CXCL1P1, ACKR1, RP11-1217F2.17, NFAM1, LILRB2, ARID5A, RP11-335L23.2, MIDN,
RP11-388E23.4, OGDHL, CCL14, OSM, MCCD1, FPR1, VNN2, HSH2D, CWH43, RHOXF1P2, CNN2P2, IER2, BIN2, IER5, SORCS2, TRDV2, S1PR4, MYO1F, JUN, TMEM72, CIMAP1B, ARHGAP9, PRKCD, ADAM8, RP11-704M14.2,
RP11-339D20.1, LHFPL7, SLC4A9, AOC3, PTGER3, SNCG, KLF4, FA2H, EMX1, AC105443.2, TRARG1, RP11-323A7.1, RAP1GAP, SERTAD1, RP11-305F5.2, CA2, PTPN6, SCIN, OR6C7P, CEL, OR51F2, KLF10, RP11-380D15.2, DHRS2, SRRM3,
CSF3R, PPP1R27, ST14, CIDEC, CALCA, RP11-434H6.2, OR51N1P, ECRG4, GADD45B, ANGPT4, CEACAM3, PMP2, CTC-459F4.8, SELE, MAFF, OR10A7, APOBEC3A, CFTR, TBC1D3P6, ZNF385A, EEF1A1P11, CTD-2315A10.2, CTD-2021A8.3, OR4F28P, FUT7,
GH1, C5AR1, PLVAP, OTC, NCF2, RNF152, ADIRF, ATG16L2, CX3CL1, TMC4, MAFK, BMX, MTND3P16, CIDEA, ADGRG1, HSPA1A, FGR, DPEP3, RP11-679I18.4, AC005336.4, AC005033.6, GPSM3, RASGRP4, CA12, ZNF209P,
PLA2G6, UMODL1, IL2RG, PAX2, RAB19, NPY1R, DUSP1, DUSP8, MT1E, TPSD1, NPR1, CFD, ATP6V1C2, MUC1, GPR42, APOLD1, WAS, TYROBP, EGR3, LGALS12, AP000322.53, CH507-396I9.3, CRIP1, PRX, PTCHD3,
G0S2, FEZ2, XIRP1, RP11-763B22.11, ALOX5, ASPNAT, VN1R17P, PPP1R15A, LAPTM5, ARHGAP27, ARHGAP30, ARHGAP4, EVI2B, ADRA2A, AGPAT2, ICAM3, CKMT1A, RHOB, HLA-E, RP13-228J13.8, ITIH3, CTD-2651B20.2, RGS2, OR4G4P, TYMP,
GMFG, PRSS22, OLIG1, ATP2A3, NBEAL2, NFE2, DENND1C, EFHD1, STX11, CLEC7A, FCGR3A, TNFRSF14, MCAM, GPR139, RP11-934B9.3, PNPLA2, BCL3, HCK, SERTAD3, CHRDL1, HSPH1, MMP24, PLA2G4F, MT1F, TNS4

Transcription factor: FOXI1 (forkhead box I1)
